Organism: Homo sapiens
Source: miEAA, KEGG mature (part 1 of 2)

microRNAs (1807):
hsa-miR-6831-5p hsa-miR-1908-5p hsa-miR-338-3p hsa-miR-181b-2-3p hsa-let-7a-3p hsa-miR-130a-3p hsa-miR-6873-3p hsa-miR-197-3p hsa-miR-466 hsa-miR-6511a-3p hsa-miR-5007-5p hsa-miR-3714 hsa-miR-383-3p hsa-miR-5582-5p hsa-miR-3157-5p hsa-miR-3682-5p hsa-miR-6773-3p hsa-miR-432-3p hsa-miR-623 hsa-miR-486-3p hsa-miR-1283 hsa-miR-4744 hsa-miR-484 hsa-miR-374a-3p hsa-miR-548h-5p
hsa-miR-6848-3p hsa-miR-3202 hsa-miR-660-3p hsa-miR-6124 hsa-miR-4750-3p hsa-miR-6826-5p hsa-miR-4277 hsa-miR-4656 hsa-miR-6733-3p hsa-miR-6864-3p hsa-miR-7-5p hsa-miR-340-3p hsa-miR-6731-3p hsa-miR-361-5p hsa-miR-4707-5p hsa-miR-548au-5p hsa-miR-329-5p hsa-miR-1268b hsa-miR-6888-5p hsa-miR-4635 hsa-miR-221-3p hsa-miR-6859-5p hsa-miR-181a-5p hsa-miR-6813-5p hsa-miR-363-3p
hsa-miR-6815-5p hsa-miR-5571-5p hsa-miR-1913 hsa-miR-3942-5p hsa-let-7b-5p hsa-miR-142-3p hsa-miR-4469 hsa-miR-548ad-5p hsa-miR-324-3p hsa-miR-1304-3p hsa-miR-4524a-5p hsa-miR-574-5p hsa-miR-548az-3p hsa-miR-3913-5p hsa-miR-15b-5p hsa-miR-532-3p hsa-miR-302f hsa-miR-384 hsa-miR-323b-3p hsa-miR-17-5p hsa-miR-1238-3p hsa-miR-183-3p hsa-miR-5700 hsa-miR-6827-3p hsa-let-7f-5p
hsa-miR-9500 hsa-miR-6878-3p hsa-miR-6791-5p hsa-miR-6722-3p hsa-miR-6807-5p hsa-miR-6895-3p hsa-miR-376c-3p hsa-miR-595 hsa-miR-483-3p hsa-miR-583 hsa-miR-3127-3p hsa-miR-10b-3p hsa-miR-4769-3p hsa-miR-4433b-5p hsa-miR-6836-5p hsa-miR-4719 hsa-miR-6513-3p hsa-miR-6126 hsa-miR-6805-3p hsa-miR-4503 hsa-miR-6803-3p hsa-miR-6780b-5p hsa-miR-548as-5p hsa-miR-4760-3p hsa-miR-6881-5p
hsa-miR-3180-3p hsa-miR-24-3p hsa-miR-1277-5p hsa-miR-29b-3p hsa-miR-3188 hsa-miR-6814-5p hsa-miR-3190-5p hsa-miR-1185-1-3p hsa-miR-4270 hsa-miR-6751-5p hsa-miR-4436a hsa-miR-92a-3p hsa-miR-548i hsa-miR-4482-3p hsa-miR-34b-3p hsa-miR-219a-5p hsa-miR-4329 hsa-miR-320e hsa-miR-885-5p hsa-miR-6825-5p hsa-miR-3139 hsa-miR-30e-5p hsa-miR-337-3p hsa-miR-6509-3p hsa-miR-4717-3p
hsa-miR-518d-5p hsa-miR-3151-3p hsa-miR-7-2-3p hsa-miR-6848-5p hsa-miR-6865-5p hsa-miR-4666a-5p hsa-miR-4742-3p hsa-miR-30a-3p hsa-miR-6786-5p hsa-miR-483-5p hsa-miR-4447 hsa-miR-499a-3p hsa-miR-4524a-3p hsa-miR-136-5p hsa-miR-5581-5p hsa-miR-129-2-3p hsa-miR-6758-3p hsa-miR-6858-5p hsa-miR-6819-5p hsa-miR-33a-5p hsa-miR-6812-5p hsa-miR-365b-5p hsa-miR-6771-3p hsa-miR-1225-5p hsa-miR-766-3p
hsa-miR-129-1-3p hsa-miR-6736-3p hsa-miR-22-3p hsa-miR-762 hsa-miR-4693-5p hsa-miR-7-1-3p hsa-miR-7155-5p hsa-miR-4633-5p hsa-miR-4758-3p hsa-miR-6789-3p hsa-miR-6776-5p hsa-miR-1307-3p hsa-miR-4505 hsa-miR-6889-5p hsa-miR-518f-5p hsa-miR-433-5p hsa-miR-664a-5p hsa-miR-4704-5p hsa-miR-493-3p hsa-miR-216a-3p hsa-let-7g-5p hsa-miR-4446-5p hsa-miR-520h hsa-miR-6846-5p hsa-miR-3934-5p
hsa-miR-5692b hsa-miR-4694-3p hsa-miR-1193 hsa-miR-575 hsa-miR-6782-3p hsa-miR-4711-3p hsa-miR-6832-3p hsa-miR-889-3p hsa-miR-4686 hsa-miR-30c-2-3p hsa-miR-3148 hsa-miR-6768-5p hsa-miR-3941 hsa-miR-1178-3p hsa-miR-346 hsa-miR-6779-3p hsa-miR-6892-3p hsa-miR-6770-5p hsa-miR-4687-3p hsa-miR-101-3p hsa-miR-548am-5p hsa-miR-513a-3p hsa-miR-4681 hsa-miR-8062 hsa-miR-4428
hsa-miR-92a-1-5p hsa-miR-744-5p hsa-miR-93-3p hsa-miR-31-5p hsa-miR-6837-3p hsa-miR-4768-3p hsa-miR-6757-5p hsa-miR-203a-3p hsa-miR-6769a-5p hsa-miR-4733-3p hsa-miR-181d-5p hsa-miR-4639-3p hsa-miR-622 hsa-miR-4703-5p hsa-miR-520f-3p hsa-miR-6746-5p hsa-miR-4527 hsa-miR-3615 hsa-miR-4289 hsa-miR-6882-3p hsa-miR-548as-3p hsa-miR-3675-5p hsa-miR-18a-3p hsa-miR-4446-3p hsa-miR-302b-5p
hsa-miR-324-5p hsa-miR-4533 hsa-miR-5088-3p hsa-miR-5695 hsa-miR-6866-5p hsa-miR-6727-3p hsa-miR-635 hsa-miR-4740-3p hsa-miR-514a-5p hsa-miR-6085 hsa-miR-6130 hsa-miR-619-3p hsa-miR-6829-5p hsa-miR-7157-5p hsa-miR-1285-3p hsa-miR-627-3p hsa-miR-6816-3p hsa-miR-601 hsa-miR-3175 hsa-miR-216b-3p hsa-miR-1233-5p hsa-miR-4727-5p hsa-miR-4501 hsa-miR-5189-5p hsa-miR-593-3p
hsa-miR-6769b-3p hsa-miR-4741 hsa-miR-138-2-3p hsa-miR-6835-5p hsa-miR-6822-3p hsa-miR-3925-5p hsa-miR-4267 hsa-miR-449b-5p hsa-miR-892b hsa-miR-6786-3p hsa-miR-711 hsa-miR-29a-3p hsa-miR-766-5p hsa-miR-1237-5p hsa-miR-3184-5p hsa-miR-4999-5p hsa-miR-93-5p hsa-miR-3927-3p hsa-miR-4258 hsa-miR-6854-3p hsa-miR-1233-3p hsa-miR-96-3p hsa-miR-6715b-5p hsa-miR-497-5p hsa-miR-6133
hsa-miR-30d-3p hsa-miR-3614-3p hsa-miR-216a-5p hsa-miR-670-3p hsa-miR-5006-3p hsa-miR-8485 hsa-miR-3149 hsa-miR-8071 hsa-miR-374c-5p hsa-miR-3165 hsa-miR-2054 hsa-miR-3155a hsa-miR-3170 hsa-miR-6821-5p hsa-miR-199b-3p hsa-miR-4725-5p hsa-miR-4468 hsa-miR-423-5p hsa-miR-548u hsa-miR-1301-5p hsa-miR-6840-3p hsa-miR-145-5p hsa-miR-548f-5p hsa-miR-1297 hsa-miR-301a-3p
hsa-miR-936 hsa-miR-507 hsa-miR-425-5p hsa-miR-4773 hsa-miR-4316 hsa-miR-524-5p hsa-miR-6766-5p hsa-miR-6737-5p hsa-miR-3613-5p hsa-miR-371b-5p hsa-miR-511-3p hsa-miR-6851-5p hsa-miR-34b-5p hsa-miR-520e-3p hsa-miR-6835-3p hsa-miR-519c-5p hsa-miR-520c-5p hsa-miR-4749-3p hsa-miR-630 hsa-miR-4293 hsa-miR-16-1-3p hsa-miR-548o-5p hsa-miR-6880-5p hsa-miR-1249-3p hsa-miR-202-3p
hsa-miR-32-5p hsa-miR-6761-5p hsa-miR-224-3p hsa-miR-587 hsa-miR-4779 hsa-miR-335-3p hsa-miR-3614-5p hsa-miR-4303 hsa-miR-6881-3p hsa-miR-4777-5p hsa-miR-362-5p hsa-miR-3118 hsa-miR-431-5p hsa-miR-1468-5p hsa-miR-650 hsa-miR-3689b-5p hsa-miR-3915 hsa-miR-1908-3p hsa-miR-4742-5p hsa-miR-100-3p hsa-miR-1248 hsa-miR-574-3p hsa-miR-6876-5p hsa-miR-3680-5p hsa-miR-4761-3p
hsa-miR-516b-5p hsa-miR-520a-5p hsa-miR-3529-3p hsa-miR-4664-5p hsa-miR-4709-3p hsa-miR-3161 hsa-miR-543 hsa-miR-518a-5p hsa-miR-1251-5p hsa-miR-671-5p hsa-miR-10b-5p hsa-miR-3650 hsa-miR-302d-3p hsa-miR-6796-5p hsa-miR-4441 hsa-miR-582-5p hsa-miR-4524b-5p hsa-miR-3663-5p hsa-miR-1185-5p hsa-miR-411-5p hsa-miR-330-5p hsa-miR-4766-3p hsa-miR-921 hsa-miR-340-5p hsa-miR-1207-3p
hsa-miR-302a-5p hsa-miR-5703 hsa-miR-4529-5p hsa-miR-6799-5p hsa-miR-4732-3p hsa-miR-4753-3p hsa-miR-4512 hsa-miR-423-3p hsa-miR-205-5p hsa-miR-215-5p hsa-miR-4271 hsa-miR-184 hsa-miR-147a hsa-miR-5581-3p hsa-miR-4657 hsa-miR-92b-5p hsa-miR-654-3p hsa-miR-548b-5p hsa-miR-4745-5p hsa-let-7c-3p hsa-miR-6134 hsa-miR-6814-3p hsa-miR-6806-3p hsa-miR-3160-3p hsa-miR-323a-5p
hsa-miR-4484 hsa-miR-7109-5p hsa-miR-4530 hsa-miR-513a-5p hsa-miR-6812-3p hsa-miR-20b-3p hsa-miR-337-5p hsa-miR-1278 hsa-miR-216b-5p hsa-miR-6132 hsa-miR-522-5p hsa-miR-3191-5p hsa-miR-4793-3p hsa-miR-379-3p hsa-miR-6715a-3p hsa-miR-6808-5p hsa-miR-5004-5p hsa-miR-6748-5p hsa-miR-3127-5p hsa-miR-3689a-5p hsa-miR-122b-3p hsa-miR-5190 hsa-miR-6500-5p hsa-miR-8052 hsa-miR-497-3p
hsa-miR-6777-5p hsa-miR-4700-5p hsa-miR-6728-3p hsa-miR-3155b hsa-miR-1226-5p hsa-miR-1307-5p hsa-miR-3622b-5p hsa-miR-548t-3p hsa-miR-5011-5p hsa-miR-548f-3p hsa-miR-4261 hsa-miR-122-3p hsa-miR-4330 hsa-miR-6774-5p hsa-miR-7114-3p hsa-miR-580-5p hsa-miR-4653-3p hsa-miR-4802-5p hsa-miR-6877-5p hsa-miR-5586-3p hsa-miR-5787 hsa-miR-6818-5p hsa-miR-4728-5p hsa-miR-5000-5p hsa-miR-668-3p
hsa-miR-432-5p hsa-miR-4770 hsa-miR-548at-3p hsa-miR-186-5p hsa-miR-548g-5p hsa-miR-6733-5p hsa-miR-4317 hsa-miR-4723-5p hsa-miR-4452 hsa-miR-4672 hsa-miR-494-5p hsa-miR-4519 hsa-miR-7152-5p hsa-miR-6721-5p hsa-miR-5003-5p hsa-miR-6811-5p hsa-miR-4755-3p hsa-miR-1298-3p hsa-miR-4492 hsa-miR-151a-3p hsa-miR-101-5p hsa-miR-6817-5p hsa-miR-6777-3p hsa-miR-4292 hsa-miR-194-5p
hsa-miR-149-5p hsa-miR-4262 hsa-miR-6792-5p hsa-miR-590-3p hsa-miR-141-5p hsa-miR-4325 hsa-miR-142-5p hsa-miR-6784-3p hsa-miR-196a-3p hsa-miR-4509 hsa-miR-6893-3p hsa-miR-548e-3p hsa-miR-2114-5p hsa-miR-6833-3p hsa-miR-642a-5p hsa-miR-548h-3p hsa-miR-652-3p hsa-miR-154-5p hsa-miR-4772-3p hsa-miR-3173-3p hsa-miR-449a hsa-miR-550a-3p hsa-miR-4433b-3p hsa-miR-548p hsa-miR-4708-5p
hsa-miR-6508-5p hsa-miR-4453 hsa-miR-4775 hsa-miR-372-3p hsa-miR-3689d hsa-miR-5194 hsa-miR-6755-5p hsa-miR-1205 hsa-miR-618 hsa-miR-345-3p hsa-miR-2682-5p hsa-miR-141-3p hsa-miR-5572 hsa-miR-1976 hsa-miR-550b-3p hsa-miR-5591-5p hsa-miR-4435 hsa-miR-8068 hsa-miR-6804-5p hsa-miR-3606-5p hsa-miR-4531 hsa-miR-664b-3p hsa-miR-2467-3p hsa-miR-889-5p hsa-miR-3973
hsa-miR-299-5p hsa-miR-548a-3p hsa-miR-6765-3p hsa-miR-488-3p hsa-miR-6806-5p hsa-miR-204-3p hsa-miR-192-5p hsa-miR-3978 hsa-miR-802 hsa-miR-656-3p hsa-miR-6827-5p hsa-miR-181c-5p hsa-miR-4709-5p hsa-miR-198 hsa-miR-7109-3p hsa-miR-1343-3p hsa-miR-670-5p hsa-miR-6803-5p hsa-miR-500b-5p hsa-miR-1910-3p hsa-miR-1324 hsa-miR-4720-5p hsa-miR-144-3p hsa-miR-4756-5p hsa-miR-365b-3p
hsa-miR-3617-5p hsa-miR-4520-3p hsa-miR-153-3p hsa-miR-4735-3p hsa-miR-6857-5p hsa-miR-132-3p hsa-miR-4705 hsa-miR-891a-3p hsa-miR-6127 hsa-miR-148b-5p hsa-miR-6772-5p hsa-miR-4724-3p hsa-miR-548ar-5p hsa-miR-3689a-3p hsa-miR-4698 hsa-miR-1246 hsa-miR-4639-5p hsa-miR-4778-3p hsa-miR-7150 hsa-miR-545-5p hsa-miR-610 hsa-miR-450a-2-3p hsa-miR-8085 hsa-miR-6809-5p hsa-miR-6871-3p
hsa-miR-6870-5p hsa-miR-3133 hsa-miR-190a-3p hsa-miR-504-5p hsa-miR-4430 hsa-miR-3158-3p hsa-miR-7850-5p hsa-miR-877-3p hsa-miR-6808-3p hsa-miR-3130-5p hsa-miR-32-3p hsa-miR-3150a-3p hsa-miR-4739 hsa-miR-185-5p hsa-miR-4731-3p hsa-miR-548ap-3p hsa-miR-138-1-3p hsa-miR-2276-5p hsa-miR-3074-3p hsa-miR-942-5p hsa-miR-4721 hsa-miR-450b-5p hsa-miR-218-2-3p hsa-miR-4282 hsa-miR-6760-3p
hsa-miR-5688 hsa-miR-758-5p hsa-miR-5590-3p hsa-miR-5584-5p hsa-miR-6737-3p hsa-miR-6875-5p hsa-miR-1281 hsa-miR-4675 hsa-miR-548am-3p hsa-miR-22-5p hsa-miR-4696 hsa-miR-1296-3p hsa-miR-2278 hsa-miR-211-5p hsa-miR-5197-3p hsa-miR-3153 hsa-miR-4526 hsa-miR-744-3p hsa-let-7c-5p hsa-miR-548ak hsa-miR-6747-3p hsa-miR-3123 hsa-miR-615-3p hsa-miR-624-3p hsa-miR-4731-5p
hsa-miR-5588-5p hsa-miR-6838-5p hsa-miR-1182 hsa-miR-6769a-3p hsa-miR-6510-3p hsa-miR-6797-5p hsa-miR-877-5p hsa-miR-4649-5p hsa-miR-373-3p hsa-miR-548c-3p hsa-miR-1227-5p hsa-miR-939-5p hsa-miR-3622b-3p hsa-miR-3620-3p hsa-miR-3156-3p hsa-miR-1185-2-3p hsa-miR-211-3p hsa-miR-6845-3p hsa-miR-589-5p hsa-miR-4794 hsa-miR-3121-5p hsa-miR-526b-3p hsa-miR-17-3p hsa-miR-96-5p hsa-miR-193a-3p
hsa-miR-6719-3p hsa-miR-518c-5p hsa-miR-7162-5p hsa-miR-3689c hsa-miR-6762-3p hsa-miR-3616-3p hsa-miR-99b-3p hsa-miR-875-3p hsa-miR-603 hsa-miR-1273h-5p hsa-miR-6086 hsa-miR-3194-3p hsa-miR-578 hsa-miR-212-3p hsa-miR-4699-3p hsa-miR-4301 hsa-miR-1294 hsa-miR-3936 hsa-miR-3652 hsa-miR-6788-5p hsa-let-7e-5p hsa-miR-4649-3p hsa-miR-503-3p hsa-miR-5088-5p hsa-miR-1199-3p
hsa-miR-6503-5p hsa-miR-133a-3p hsa-miR-760 hsa-miR-6858-3p hsa-miR-3927-5p hsa-miR-4710 hsa-miR-374a-5p hsa-miR-3685 hsa-miR-1255a hsa-miR-6771-5p hsa-miR-4486 hsa-miR-597-5p hsa-miR-6790-3p hsa-miR-3190-3p hsa-miR-5692c hsa-miR-922 hsa-miR-4668-5p hsa-miR-7977 hsa-miR-1915-3p hsa-miR-6872-3p hsa-miR-6783-5p hsa-miR-629-5p hsa-miR-520c-3p hsa-miR-4324 hsa-miR-5589-5p
hsa-miR-3942-3p hsa-miR-4472 hsa-miR-526a-5p hsa-miR-2276-3p hsa-miR-4450 hsa-miR-410-3p hsa-miR-519c-3p hsa-miR-4757-5p hsa-miR-6500-3p hsa-miR-6778-3p hsa-miR-30b-5p hsa-miR-548n hsa-miR-765 hsa-miR-219b-5p hsa-miR-561-5p hsa-miR-7853-5p hsa-miR-642b-3p hsa-miR-204-5p hsa-miR-548ao-5p hsa-miR-491-5p hsa-miR-500b-3p hsa-miR-4688 hsa-miR-4661-3p hsa-miR-6838-3p hsa-miR-6752-5p
hsa-miR-4429 hsa-miR-6726-3p hsa-miR-25-3p hsa-miR-5680 hsa-miR-185-3p hsa-miR-126-3p hsa-miR-2117 hsa-miR-5195-3p hsa-miR-30d-5p hsa-miR-380-3p hsa-miR-129-5p hsa-miR-1471 hsa-miR-6738-5p hsa-miR-20a-3p hsa-miR-103a-3p hsa-miR-509-5p hsa-miR-4253 hsa-miR-1228-3p hsa-let-7g-3p hsa-miR-7851-3p hsa-miR-3929 hsa-miR-3201 hsa-miR-5187-3p hsa-miR-548ab hsa-miR-4701-5p
hsa-miR-3192-5p hsa-miR-30a-5p hsa-miR-7159-5p hsa-miR-6847-5p hsa-miR-6765-5p hsa-miR-4644 hsa-miR-128-2-5p hsa-miR-6870-3p hsa-miR-29c-5p hsa-miR-3143 hsa-miR-4520-2-3p hsa-miR-1287-5p hsa-miR-3646 hsa-miR-5010-5p hsa-miR-5587-3p hsa-miR-6732-3p hsa-miR-584-3p hsa-miR-5583-3p hsa-miR-548j-5p hsa-miR-320b hsa-miR-4700-3p hsa-miR-632 hsa-miR-6852-5p hsa-miR-7702 hsa-miR-4478
hsa-miR-6830-5p hsa-miR-4314 hsa-miR-607 hsa-miR-567 hsa-miR-586 hsa-miR-1255b-2-3p hsa-miR-223-3p hsa-miR-6796-3p hsa-miR-4666a-3p hsa-miR-548y hsa-miR-487a-3p hsa-miR-5696 hsa-miR-616-5p hsa-miR-7856-5p hsa-miR-2110 hsa-miR-636 hsa-miR-4645-3p hsa-miR-559 hsa-miR-361-3p hsa-miR-421 hsa-miR-4785 hsa-miR-124-5p hsa-miR-6874-3p hsa-miR-422a hsa-miR-92b-3p
hsa-miR-6794-3p hsa-miR-149-3p hsa-miR-5701 hsa-miR-3074-5p hsa-miR-4753-5p hsa-miR-3658 hsa-miR-504-3p hsa-miR-452-5p hsa-miR-4311 hsa-miR-224-5p hsa-miR-5685 hsa-miR-6807-3p hsa-miR-30c-5p hsa-miR-3169 hsa-miR-5589-3p hsa-miR-6871-5p hsa-miR-486-5p hsa-miR-8084 hsa-miR-1914-3p hsa-miR-519d-5p hsa-miR-4638-5p hsa-miR-195-3p hsa-miR-323b-5p hsa-miR-5584-3p hsa-miR-3913-3p
hsa-miR-4521 hsa-miR-4725-3p hsa-miR-6818-3p hsa-miR-4307 hsa-miR-8061 hsa-miR-544a hsa-miR-4684-5p hsa-miR-548aj-5p hsa-miR-4665-5p hsa-miR-4667-5p hsa-miR-8055 hsa-miR-6859-3p hsa-miR-6820-3p hsa-miR-3182 hsa-miR-320d hsa-miR-935 hsa-miR-7843-3p hsa-miR-4655-3p hsa-miR-4534 hsa-miR-4646-3p hsa-miR-26b-3p hsa-miR-552-5p hsa-miR-133a-5p hsa-miR-6762-5p hsa-miR-103a-2-5p
hsa-miR-3128 hsa-miR-4760-5p hsa-miR-3065-3p hsa-miR-7108-3p hsa-miR-451a hsa-miR-302e hsa-miR-5694 hsa-miR-4433a-3p hsa-miR-335-5p hsa-miR-4309 hsa-miR-6749-3p hsa-miR-6512-5p hsa-miR-4491 hsa-miR-219a-2-3p hsa-miR-6089 hsa-miR-548j-3p hsa-miR-4676-5p hsa-miR-1305 hsa-miR-661 hsa-miR-302c-3p hsa-miR-3157-3p hsa-miR-6732-5p hsa-miR-302d-5p hsa-miR-143-3p hsa-miR-5196-5p
hsa-miR-568 hsa-miR-6816-5p hsa-miR-513c-3p hsa-miR-1289 hsa-miR-4680-5p hsa-miR-4697-3p hsa-miR-6766-3p hsa-miR-5691 hsa-miR-892c-5p hsa-miR-193b-5p hsa-miR-5693 hsa-miR-1271-5p hsa-miR-4798-3p hsa-miR-3622a-3p hsa-miR-15a-5p hsa-miR-548ac hsa-miR-505-3p hsa-miR-548aw hsa-miR-6088 hsa-miR-6742-3p hsa-miR-1827 hsa-miR-6504-3p hsa-miR-548ay-5p hsa-miR-647 hsa-miR-3179
hsa-miR-548av-5p hsa-miR-613 hsa-miR-6512-3p hsa-miR-4455 hsa-miR-143-5p hsa-miR-519a-5p hsa-miR-6868-5p hsa-miR-3960 hsa-miR-362-3p hsa-miR-1260b hsa-miR-98-3p hsa-miR-4448 hsa-miR-6836-3p hsa-miR-520f-5p hsa-miR-425-3p hsa-miR-552-3p hsa-miR-6739-5p hsa-miR-1224-3p hsa-miR-4287 hsa-miR-6884-5p hsa-miR-3140-5p hsa-miR-411-3p hsa-miR-3660 hsa-miR-6890-5p hsa-miR-924

microRNA set: Axon guidance
